CTD Gene-Disease Associations
Organism: Homo sapiens
Source: Harmonizome
Disease-gene interactions from manually curated literature

Keratoconus: FOXO1, FNDC3B, VSX1
  A corneal disease characterized by structural changes within the cornea causing it to thin and change, leading to a protruding conical shape. (Human Disease Ontology, DOID_10126)
Opisthorchiasis: CYP2A6
  A parasitic helminthiasis infectious disease that involves parasitic infection of the liver, pancreas and gall bladder by Opisthorchis viverrini or Opisthorchis felineus. The symptoms include dyspepsia, abdominal pain, diarrhea, constipation, hepatomegaly, cholangitis, cholecystitis, and chlolangiocarcinoma. (Human Disease Ontology, DOID_13768)
Paratuberculosis: TF, AOC3, C1R, F2, GSN, C3
Neurofibromatoses: NF1
MELAS Syndrome: IL1A, IL1B, SOD2, SOD1, MT-TS1, MT-TL1
  OMIM mapping confirmed by DO. [SN]. (Human Disease Ontology, DOID_3687)
Emaciation: MGME1
Proud Syndrome: ARX
Afibrinogenemia: FGA
Hyperprolinemia: PRODH
  An increased concentration of proline in the blood. (Human Phenotype Ontology, HP_0008358)
Neurofibrosarcoma: NRAS
Hyperargininemia: ARG1
  An urea cycle disorder that involves arginase deficiency resulting in elevated levels of plasma arginine. (Human Disease Ontology, DOID_9278)
Keratoconus 2: KTCN2
Hawkinsinuria: HPD
Acrodermatitis: SLC39A4
COUSIN SYNDROME: TBX15
Sneezing: HRH1, IL4, IL13, IL5, IL6, CXCL8
  The sudden, forceful, involuntary expulsion of air from the NOSE and MOUTH caused by irritation to the MUCOUS MEMBRANES of the upper RESPIRATORY TRACT. (Experimental Factor Ontology, EFO_0004290)
Monilethrix: KRT81, KRT83, KRT86
  OMIM mapping confirmed by DO. [SN]. (Human Disease Ontology, DOID_0050472)
Retroperitoneal liposarcoma: KITLG, BBC3
MUCKLE-WELLS SYNDROME: NLRP3
Mucolipidoses: MCOLN1
Cherubism: SH3BP2
  OMIM mapping confirmed by DO. [SN]. (Human Disease Ontology, DOID_1856)
Liddle Syndrome: SCNN1B, SCNN1A, REN, SCNN1G
  OMIM mapping confirmed by DO. [SN]. (Human Disease Ontology, DOID_0050477)
Three M Syndrome 2: OBSL1
Hematemesis: BCL2, JUN
  The vomiting of blood. (Human Phenotype Ontology, HP_0002248)
Keratoconus 1: VSX1
Polyploidy: H2AX, CHEK1, FZR1
Andersen Syndrome: KCNJ2
  A long QY syndrome that has_material_basis_in autosomal dominant inheritance of a mutation in the KCNJ2 gene which disrupts the rhythm of the heart's lower chambers (ventricular arrhythmia) and results_in an unusually small lower jaw (micrognathia), low-set ears, and an abnormal curvature of the fingers called clinodactyly. (Human Disease Ontology, DOID_0050434)
TRITANOPIA: OPN1SW
  A color blindness that is characterised by a selective deficiency of blue vision, has_material_basis_in autosomal dominant inheritance of a mutation in the OPN1SW gene and is associated with a deficiency or absence of blue-sensitive cone photoreceptor function. (Human Disease Ontology, DOID_11661)
Bamforth syndrome: FOXE1, BCHE
Sitosterolemia: ABCG8, ABCG5
